Gene set: HS936T
Species: Homo sapiens
Database: Harmonizome dataset CCLE Cell Line Gene Expression Profiles
Set type: cell line
Association: gene-cell line associations by differential expression of gene across cell lines
Measurement: gene expression by microarray

High expression (526):
C10orf90 LOC100507477 ABCD1 ANKAR GSC2 TRPM1 SLC45A2 GOLGA7B MC1R GYPC VPS53 APOLD1 STXBP1 CYGB FMO4 GPAT4 DSTYK PAGE1 WFDC1 LOC100128176 TMEM204 GPR143 PCA3 ATXN3L MAT1A
NR4A3 SLC6A17 VPS18 CTLA4 HCCAT5 MAP10 ANKRD9 RNLS LOC285000 ANKRD39 CLCN7 TTYH3 TAF1L LOC100506675 LIPJ NKAIN3 IGSF8 IVNS1ABP TTC39A OMP PGAP6 PLEKHO2 SAMM50 PCDHGC5 HTR4
ZFYVE16 MDH1 TMEM163 GPR137B TOM1 RAB27A AVPI1 RGS12 METTL9 RANBP10 HS1BP3 WIPI1 MCOLN1 LOC145845 LRMDA ZC3H13 LOC285768 TSPAN10 DEXI ATP6V1H ATOX1 HEXA FLJ16779 MAD2L1BP SLIT1
PMEL OCA2 D21S2088E CTSB RTF2 PYY LINC00520 FN3K CCDC172 LOC401324 SEMA4C LOC100506406 SPMIP3 SPINT3 SLC24A4 GSTO1 TAAR3P LOC340357 IQCF3 SLC25A31 LINC00308 MLANA CTSA RENBP BIRC7
OSTM1 KIN ZFR2 LRRC39 LOC100286922 CYTH3 ZFYVE26 OSTM1-AS1 CHL1-AS2 RBMY3AP MREG BCAN QDPR MID2 LDB3 CDIP1 REG1CP SLC19A2 CSN1S2AP MAFF ANKRD7 COPA WDR81 PPARGC1A CREM
RXYLT1 CD5L ST3GAL5 OR11A1 SCML4 CNTD1 ADCY2 ZDHHC11 TNFRSF14 FOXRED2 MSRB2 GPR161 GGA1 IP6K1 TBC1D16 SCGB1C1 MAD1L1 COX6A2 ITPKB ZNF295-AS1 CAMK1G TRIM63 DYDC1 RAB32 CDC16
FAM178B LOC100505498 RHOQ UBAP1L MITF POPDC1-AS1 TDRD7 ZCWPW1 ST8SIA1 BCORP1 RAB38 CYP2A13 GLMP SPATS1 A2M TANGO2 FMN1 PLXNC1 SLC67A1-AS COMMD4 IHO1 GNAO1-AS1 TESK2 GAK FNDC9
TMEM229B SLC16A6 NMRK2 VWA3B WDR91 BPIFA3 ZNF366 ARSG CPN1 MRGPRX1 TMCC2 TSNAXIP1 MYO5A LOC340017 BCAS3 MYL10 LINC00589 TBC1D7 CD63 ZBTB37 FAM167B CYSLTR2 DEFB126 SNCA TSPAN14
PRKD3 FBH1 PRDM7 OR7A10 GYG2 LOC100507520 BCL2L13 ANKS1A ECM1 LZTS1 ABCG8 LDHAL6A SLC39A6 DNASE2B PRELID2 LOC100505474 SSMEM1 VWA5B1 BCL2A1 THEM4 PCAT4 ATP6V1E1 SLC39A11 LTF TYRP1
STK32A ASAH1 LINC00051 TRPV2 C21orf91 LRGUK VAT1 LOC100507513 VMA12 METTL23 SOX10 SLC7A13 CFAP61 SLC31A1 DTHD1 OR7A5 CDK2 IDI2-AS1 NAT16 SSH1 SYCP3 TRAF3IP2 EVA1C NRG3 NDUFA8
CDS2 ATP6V0C PAEP ABCA17P PINX1 DNAI3 ANP32D OR1C1 DUSP15 HADHB MBL1P SLC23A2 FIGLA SMPD2 TOMM7 ATP6V0A1 GRAMD4 CEP131 MICAL1 ISM1 PNLIPRP2 MTMR8 HAGLR MYOD1 BAAT
CTNNA3 ACP5 MYL1 JADE2 LINC00615 C5orf47 NDUFV3 FAH LOC100506858 ETV5 HERC2 TBATA SPMAP2 PRR29 TYR PTTG1IP TUBA8 EXO1 PLBD2 VWF LOC286059 SLC5A2 IL12RB2 ELSPBP1 MUC7
RAB6B LPA LINC00862 ZBTB24 CAPN3 MYLK3 LOC728084 SS18L1 KIF17 RRAGD SLCO5A1 RXFP3 IL16 CD209 GRIN2C TAFA5 TUBB4A UBQLN3 BTG3 RAB3C LRRC36 OR5E1P SPARCL1 QPCT NAXE
DDT OR1A1 GJB1 KLHL22 LONP2 PSTK MED15 CCL11 ZNF541 BRWD1-AS1 FAM186B STX7 SEMA6A MGC34800 CRISP1 PSMB4 CCDC140 CSPG4 FLOT1 ATP6V0D1 GPM6B EN2 ANKRD54 LOC100128993 GPR37L1
ACSL3 MDH1B TRAV5 FABP2 APCDD1 CPQ FAM181A-AS1 TECTB FNDC10 ZP1 S100A1 ZNF280B CRTAC1 IDH3A NHSL1 NPHS2 FXYD1 CA14 PRMT7 CHCHD6 UPP2 MYOZ2 PLEKHH1 OPN5 HAGHL
FXYD5 MBP NT5DC1 HMGXB3 TLNRD1 NEFL PRR35 AMDHD2 HTN1 TRAV30 C12orf60 LHFPL1 IFNL2 SCUBE2 ABHD2 CECR7 MAS1 GHR ST3GAL6 ILKAP BIN3 GABRA5 FGD1 OXT NOX4
ASPA ZFYVE27 NLRP8 MICOS10 FBXO32 DLEC1 CITED1 SH3BP4 SLC6A8 ENTHD1 DAOA-AS1 DEFB119 AGAP3 CLEC3A RAI1 CYB561A3 CRMA P2RX3 RHEB CER1 LRTM3 ACOT7 TMEM164 LOC100506834 CLRN1
LINC00410 TSGA10IP NAGA LINC00550 AHI1-DT UBL3 RPS6KA5 TMCO5A GAPDHS RHCG MAGEE2 ZP2 PLEKHG4 RNF14 NDUFB3 DDX25 MIXL1 CALHM6 C21orf91-OT1 MED9 FLYWCH1 SGK1 AMZ2 ESRRB SNX9
PBK STGC3 SPESP1 ABCB5 OR2J2 ATP5MC3 AVPR2 LINC01618 HPS4 ZFYVE19 CMC2 LOC100505592 LONRF3 FYCO1 TEX41 PLA1A NALF2 LONRF1 ANKRD23 IL22 HPS1 NAV2 RABIF SLC67A1 DTNBP1
FAHD2A ZNF697 BSND TRAV39 GFOD1 SPART-AS1 C3P1 APOA5 FAM163A MAP3K12 WFDC9 IGHV3-23 RUNX3 SEPTIN9 C1orf216 NCK2 CCDC83 USP32 SLC25A5 ACSL1 ADAMTS9-AS1 USP53 IFT81 SAA3P PRB3
DIPK1C VGF SFT2D2 GYPB SRBD1 ATP6V0E2 UMODL1-AS1 LOC100506258 TAF1C TCFL5 PAX3 EWSAT1 LRRC34 SOAT1 PFKM ASB13 LINC00326 MLX CHL1 UCN2 DEFB132 GARIN3 GUSB SCN11A LOC644135
LOC283914

Low expression (217):
NME6, GP6, NMB, TNFRSF17, MUC13, GDAP1L1, IBA57, TTC36, LOC100129476, C5AR1, GLOD4, TMIGD2, ZNF816, LIN7C, CEBPG, ACBD3, LINC00317, CRYBA4, LIMD1, SLC25A22, SLC25A38, ADAM17, MED29, KDM2A, NAA40,
TRAV23DV6, ZNF776, LY6G5C, ZNF565, ZBTB44, UBA6, IL23A, NPBWR2, ZNF48, ZNF416, GLIS3-AS1, RBM34, NMI, SS18, COL17A1, PYCR3, MPPED1, ME3, ZNF587, STPG4, ZNF805, LOC100506548, TMEM123, CDC42BPG, GGPS1,
RPL28, RASL12, PEG3-AS1, AFF1, POLR2G, RBM4, H2BC8, TAF5L, UQCC3, SLC38A2, TRA2A, CELF1, SRP9, SERP1, ZNF146, ARCN1, MYCNOS, ZNF44, HNRNPUL2, NKAPD1, TUG1, RSF1, SAMHD1, LOC389906, KISS1,
SNHG1, RTN3, SMG1, SPTLC1, TMEM258, CAPN14, MGA, ARID4B, CD177, SRP72, PUM1, RNF169, COL22A1, NPW, MUS81, C1orf35, SEH1L, RSL1D1, EDN2, GGT6, ARHGDIG, MTA2, RANBP6, RAPSN, MAP4K5,
TNNT3, DYNLT3, LOC145474, MED20, PRKAA1, ZNF526, FLT3LG, FBXW7, CCIN, ST6GALNAC4, GJC2, LARP7, NDUFS8, FCHSD2, GGT5, CYP4F2, GOLPH3, ARRDC3, TMEM41B, FNDC11, ZNF600, DHCR24, ALCAM, ARF1, UFM1,
LYG2, TIE1, LOC100128374, TM4SF20, CYTH2, SNIP1, HS3ST3A1, LSM14A, NIPBL, SUSD1, MICAL2, ZNF35, LRRC71, KMT5B, LOC100652931, PRMT1, API5, MORC2, TULP2, HCG26, CNOT2, ZBTB35, NRIP2, KLRB1, ZNF709,
SPINK2, MAPK15, FCF1, MYL4, RAB33B, ZNF419, PRRG3, CSTF3, TLK1, ZNF780A, CHIA, PAFAH1B2, FOXJ1, VEZT, EXOSC6, BAG4, MPZ, ZBTB2, RAD50, EIF4G2, PDGFC, CASP16P, NOSIP, FLJ22184, EPO,
METTL16, MST1L, ZNF766, NUDT16L1, CDC37L1, TNFRSF10A, ZNF302, DCAF12L2, NPFFR2, KNCN, MRPL28, ZNF669, CEP20, POLN, DPM2, RUVBL2, ALDH1B1, CASP3, RPL31, ZBED2, TMA16, KAZALD1, CHRAC1, CCNY, ZNF611,
ZNF551, RRP15, MIR31HG, PTPN2, RNF26, ZNF223, TMEM213, SNX7, VCPIP1, ZNF211, SPMIP6, ANGEL2, PSENEN, H3C8, STYX, PCDHA5, ERN2
